# Mature Natural Killer cell - Bone Marrow

Organism: Homo sapiens
Source: Enrichr library HuBMAP ASCTplusB augmented 2022
Set type: marker genes of a cell type
Resource: https://hubmapconsortium.github.io/ccf-asct-reporter/

Genes (102):
- DOK2 (docking protein 2)
- CD96 (CD96 molecule)
- FCRL3 (Fc receptor like 3)
- CD8B (CD8 subunit beta)
- CD5 (CD5 molecule)
- APOBR (apolipoprotein B receptor)
- ICOS (inducible T cell costimulator)
- EOMES (eomesodermin)
- IL10RA (interleukin 10 receptor subunit alpha)
- TENM1 (teneurin transmembrane protein 1)
- MNDA (myeloid cell nuclear differentiation antigen)
- CTD-2207O23.3
- GNLY (granulysin)
- CD3E (CD3 epsilon subunit of T-cell receptor complex)
- SIRPG (signal regulatory protein gamma)
- TRAT1 (T cell receptor associated transmembrane adaptor 1)
- ITGAM (integrin subunit alpha M)
- TRBC1 (T cell receptor beta constant 1)
- TREM1 (triggering receptor expressed on myeloid cells 1)
- TIGIT (T cell immunoreceptor with Ig and ITIM domains)
- FYB1 (FYN binding protein 1)
- CXorf65 (chromosome X open reading frame 65)
- TBX21 (T-box transcription factor 21)
- HBA1 (hemoglobin subunit alpha 1)
- CD7 (CD7 molecule)
- TRAC (T cell receptor alpha constant)
- IGLV1-51 (immunoglobulin lambda variable 1-51)
- FCGR2C (Fc gamma receptor IIc (gene/pseudogene))
- NELL2 (neural EGFL like 2)
- RASGRP1 (RAS guanyl releasing protein 1)
- BCL11B (BCL11 transcription factor B)
- THEMIS (thymocyte selection associated)
- ZAP70 (zeta chain of T cell receptor associated protein kinase 70)
- MAL (mal, T cell differentiation protein (MAL blood group))
- PYHIN1 (pyrin and HIN domain family member 1)
- GZMH (granzyme H)
- KLRK1 (killer cell lectin like receptor K1)
- GIMAP5 (GTPase, IMAP family member 5)
- TC2N (tandem C2 domains, nuclear)
- FCGR1A (Fc gamma receptor Ia)
- KLRC4-KLRK1 (KLRC4-KLRK1 readthrough)
- MS4A1 (membrane spanning 4-domains A1)
- CD6 (CD6 molecule)
- KLRC1 (killer cell lectin like receptor C1)
- TRGC2 (T cell receptor gamma constant 2)
- SPOCK2 (SPARC (osteonectin), cwcv and kazal like domains proteoglycan 2)
- CCL4 (C-C motif chemokine ligand 4)
- CD2 (CD2 molecule)
- UBASH3A (ubiquitin associated and SH3 domain containing A)
- RASGRF2 (Ras protein specific guanine nucleotide releasing factor 2)
- GZMB (granzyme B)
- KLRF1 (killer cell lectin like receptor F1)
- CLIC3 (CLIC family member 3)
- S100A8 (S100 calcium binding protein A8)
- CX3CR1 (C-X3-C motif chemokine receptor 1)
- HBA2 (hemoglobin subunit alpha 2)
- S100A9 (S100 calcium binding protein A9)
- NKG7 (natural killer cell granule protein 7)
- CST7 (cystatin F)
- DTHD1 (death domain containing 1)
- SERPINA1 (serpin family A member 1)
- FCN1 (ficolin 1)
- SMTNL1 (smoothelin like 1)
- PVRIG (PVR related immunoglobulin domain containing)
- GIMAP4 (GTPase, IMAP family member 4)
- NCR3 (natural cytotoxicity triggering receptor 3)
- IL2RB (interleukin 2 receptor subunit beta)
- SP140 (SP140 nuclear body protein)
- TRDC (T cell receptor delta constant)
- GZMM (granzyme M)
- SH2D1B (SH2 domain containing 1B)
- TXK (TXK tyrosine kinase)
- GZMK (granzyme K)
- PRF1 (perforin 1)
- IL18RAP (interleukin 18 receptor accessory protein)
- XCL2 (X-C motif chemokine ligand 2)
- IPCEF1 (interaction protein for cytohesin exchange factors 1)
- TRGV4 (T cell receptor gamma variable 4)
- CD8A (CD8 subunit alpha)
- FGR (FGR proto-oncogene, Src family tyrosine kinase)
- HBB (hemoglobin subunit beta)
- ZNF831 (zinc finger protein 831)
- CD247 (CD247 molecule)
- IL32 (interleukin 32)
- ITK (IL2 inducible T cell kinase)
- CR1 (complement C3b/C4b receptor 1 (Knops blood group))
- SH2D1A (SH2 domain containing 1A)
- LCK (LCK proto-oncogene, Src family tyrosine kinase)
- ADGRE1 (adhesion G protein-coupled receptor E1)
- ALOX5 (arachidonate 5-lipoxygenase)
- FGFBP2 (fibroblast growth factor binding protein 2)
- KLRB1 (killer cell lectin like receptor B1)
- GIMAP8 (GTPase, IMAP family member 8)
- C3AR1 (complement C3a receptor 1)
- FCRL6 (Fc receptor like 6)
- FCGR3A (Fc gamma receptor IIIa)
- CD3D (CD3 delta subunit of T-cell receptor complex)
- S1PR5 (sphingosine-1-phosphate receptor 5)
- GRAP2 (GRB2 related adaptor protein 2)
- GPR174 (G protein-coupled receptor 174)
- SLAMF6 (SLAM family member 6)
- GZMA (granzyme A)
